Gene group: Translocases (TRNL)
Species: Drosophila melanogaster
Database: FlyBase gene groups
Identifier: FBgg0001720
Parent terms: subgroup of Enzymes (ENZ)
Child terms with annotated genes: Atpase-coupled translocases (ATPASETT) (73); Oxidoreductase-coupled translocases (TRNL-OXR) (34)

Atpase-coupled translocases (ATPASETT) (73):
PMCA, CG3164, Abcd3, CG9664, CG9270, CG11898, Vha68-1, ldd, Abcd1, CG1494, CG31793, SERCA, Hsc70-3, Mrp4, Mrp5, Sur, MRP, CG7806, bw, Mdr49, st, JYalpha, CG31689, anne, Eato,
CG17646, CG9663, Vha68-2, Abca3, CG31121, ATP8A, ATP7, Hmt-1, Atet, CG10226, ATP8B, ABCB7, CG1824, l(2)03659, SPoCk, CG31792, CG10505, CG8908, CG6052, CG5853, CG32091, CG1801, CG3156, CG4822, Mdr50,
Cftr, CG43672, E23, CG11069, CG33298, rdog, Mdr65, CG11147, CG31213, CG31729, w, snu, osy, Hsc70-5, l(2)k05819, CG9981, CG7627, Atpalpha, CG6230, CG42816, Bcs1, Vha68-3, CG4301

Oxidoreductase-coupled translocases (TRNL-OXR) (34):
CG10337, ND-20, mt:ND5, CG13078, ND-23, CG10165, Cyt-c1, mt:ND2, ND-49L, CG8399, ND-51L2, mt:CoI, CG13077, nemy, ND-51, mt:ND3, ND-51L1, mt:CoIII, ND-49, ND-24, ND-24L, RFeSP, CG1275, mt:ND6, mt:ND4,
ND-20L, ND-30, mt:CoII, mt:ND4L, Cyt-c1L, mt:ND1, ND-75, mt:Cyt-b, CG3592
